Organism: Dictyostelium discoideum
Source: Gene Ontology annotations
Aspect: molecular function
Evidence codes: IEA electronic annotation

Genes annotated directly (1):
- DDB_G0269988 (hypothetical protein): enables, IEA

GO term: exodeoxyribonuclease VII activity
Catalysis of the exonucleolytic cleavage in either 5' to 3' or 3' to 5' direction to yield 5'-phosphomononucleotides.
Identifier: GO:0008855
Parent terms: is a DNA exonuclease activity, producing 5'-phosphomonoesters
